Organism: Homo sapiens
Source: GenCC gene-disease validity submissions

Genes (1):
- TUFM (Tu translation elongation factor, mitochondrial): strong (autosomal recessive, Labcorp Genetics (formerly Invitae)) PMID:17160893 PMID:19524667; supportive (autosomal recessive, Orphanet) PMID:17160893; strong (autosomal recessive, G2P) PMID:17160893; strong (autosomal recessive, PanelApp Australia) PMID:17160893 PMID:26741492

Disease: combined oxidative phosphorylation defect type 4
Identifier: MONDO:0012534
